Organism: Homo sapiens
Source: ChEA3 tissue library, all tissues
Content: genes co-expressed with the factor in samples of this tissue

Co-expressed genes (300):
FAT4, WNT8B, IL1RAPL2, GJA4, RPL29P23, DLL4, PRND, INSR, SOX7, FLT1, PTPRB, RP11-166O4.4, ACVRL1, GJA5, ADGRF5, CALCRL, RP11-677M14.5, C6orf118, CDH5, AFAP1L1, TNFAIP1, AMTN, HYDIN, PECAM1, CLEC14A,
TIE1, MYCT1, PER2, SHROOM4, EGR1, ADGRL4, DUSP3, RBMS2, EEF1E1P1, CD93, PREX2, MROH7, ZNF189, NLRP9P1, EMCN, DNAH7, EFNB2, ZNF585B, HLA-V, FGD5, DIPK2B, ESAM, NOTCH4, IL18R1, KDR,
GPR4, AC079248.1, MMRN2, CASP12, ECSCR, ANGPT2, TTC29, ARHGAP28, TCIM, CTC-325H20.7, NFIA, TTLL9, ADGRF5P1, SHE, CLDN18, TMEM231, CPM, KRT26, LAMA4, SPAG17, EFCAB12, ODF2L, CFAP57, BCL6B, CCDC30,
CFAP206, AKAIN1, ARHGEF15, CILK1, TANC1, NPHS2, BORCS8, MYLK3, FLRT2, PPP1R12A, STARD9, NUPR1, BTBD19, RP11-286N22.8, SAMD15, FAM9A, ADGRF2P, FRMD4B, C9orf152, IFT57, DRC1, TMPRSS4, FHAD1, FANK1, SPEF2,
DOCK9, AC018804.6, INSL5, DENND11, SOX17, RASSF9, AVPR1B, RSPH4A, C2orf81, AC079753.4, ATXN3, ARMC3, CBLIF, CFAP70, HOXA3, MANSC1, VWA3A, TMEM68, TARM1, CCDC125, ODAD2, CASK, DNAH6, PRSS55, RASIP1,
SLPI, ARHGEF12, KATNAL2, TCF21, CFAP45, WTIP, ZNF501, INTU, DNAI7, DNAH2, RP4-593M8.1, ACOT11, SLC34A2, TOGARAM2, RP11-536C10.3, CCDC40, TEK, DCDC1, TCTN1, TEX9, RSPH1, MUC4, MUC20, PROM1, ARSD,
NWD1, DNAAF1, CFAP91, CFAP43, EDN1, ACKR3, ADGB, ATP4B, CFAP69, ZBBX, DNAH9, LEFTY1, EFHC1, PTPRK, MORN5, MTUS1, INO80C, RASEF, LRRIQ1, MCAM, NPR3, CYLC2, PIPSL, PCDH12, ZNF19,
TMEM212, TNFRSF19, TCTN2, RO60, RP11-322E11.6, CFAP221, CFAP54, ARHGAP29, DNAJC10, KCNMB1, CFAP46, RP1, FAM27E3, TIPE1, KIAA2012, CCDC68, AC000367.1, IGSF10, SPAG16, DNAH3, ELF3, CFAP52, SULT1C4, FAM81B, DYDC2,
CYP2B7P, ANKMY1, ZNF587, CEP112, GRM2, FLT4, SCNN1A, CFAP74, EFNA1, VSIG2, ITGA9, RBMS3, LRRC23, FZD4, DHX40, CXCL17, NEK5, ERG, ABCA13, AKR1B15, ZNF445, MARCHF10, LRRC71, MCF2L2, MYO5C,
CCDC146, ADAMTSL3, SOX18, LIFR, CCDC187, LINC02898, CFAP100, THSD1, MASP1, STOML3, ERN2, DYNC2LI1, ADAMTS9, DNAH12, CDHR4, CA4, MROH3P, LPP, ZNF621, MYCBPAP, HOOK3, MIEN1, EML1, STK33, PRR29,
TPPP3, PPIL6, TMEM67, CAPSL, TSPAN19, ATP10B, SOSTDC1, PLEKHH2, CATSPERD, RSPH10B2, EPB41L4A, FRMPD2, JCAD, ICAM2, SPATA18, SLC12A1, OLA1P3, CLIC6, FAM221A, WFDC2, COL4A1, USHBP1, PLEKHS1, GOLGA2P9, CCDC122,
FAM227A, DUOX1, HMGB1P35, DRC9, CLCNKB, NHSL1, CCDC60, RPL23AP71, TTC7B, VWA3B, C7orf57, UTRN, MC2R, WDPCP, RP11-124L9.2, PARP11, CTSE, ITPRIPL2, TSPAN1, PLA2R1, RP11-814E24.1, UBXN10, CYP4B1, GTF2IRD2, CC2D2A

Transcription factor: MECOM (MDS1 and EVI1 complex locus)
